# TG(18:0/18:4(6Z,9Z,12Z,15Z)/18:3(6Z,9Z,12Z))

Organism: Homo sapiens
Source: Harmonizome dataset HMDB Metabolites of Enzymes
Set type: metabolite
Association: protein-metabolite associations by manual literature curation
Measurement: association by literature curation

Genes (34):
APOA1, APOA4, APOA5, APOB, APOC3, APOE, CD36, CEL, CES1, CETP, CPT1A, CPT1B, CPT2, DGAT1, DGAT2, LIPA, LIPC, LIPE, LIPF, LIPG, LPL, MGLL, MOGAT1, MOGAT2, MOGAT3,
MTTP, P4HB, PLB1, PNLIP, PNLIPRP1, PNLIPRP2, PNPLA3, PNPLA4, SLC27A1

Link: http://www.hmdb.ca/metabolites/HMDB45329
